# Reichstein S

Organism: Homo sapiens
Source: DSigDB
Evidence: text mining of abstracts

Genes named with it (4):
- NR3C1 (nuclear receptor subfamily 3 group C member 1): PMID 22862956, 22884426, 21840328, 21556813, 23065845
- POMC (proopiomelanocortin): PMID 19907141, 21609353, 23906954, 23239167, 21856601, 24423285
- CYP21A2 (cytochrome P450 family 21 subfamily A member 2): PMID 24423334, 22508345, 24671123, 24671123, 20924223, 25071417
- CPB1 (carboxypeptidase B1): PMID 20523022, 20024693, 23045428, 23045428, 23045428, 21458468
